Organism: Schizosaccharomyces pombe
Source: PomBase single-locus phenotype annotations

Genes whose perturbation gives this phenotype (2):
- ppb1 (calcium-dependent serine/threonine protein phosphatase calcineurin catalytic subunit Ppb1): ppb1delta (deletion, Other) PMID:36138017
- smc6 (Smc5-6 complex SMC P-loop ATPase subunit Smc6): smc6-74 (amino_acid_mutation, Not assayed or wild type, Western blot assay) PMID:19158664

Phenotype: normal protein ubiquitination during cellular response to hydroxyurea
A cellular process phenotype observed in the vegetative growth phase of the life cycle in which the ubiquitination of one or more specific proteins, or of specific protein sites, is normal (i.e. indistinguishable from wild type) during a cellular response to hydroxyurea.
Identifier: FYPO:0007552
Synonyms: normal protein ubiquitination during cellular response to HU; normal protein ubiquitination during cellular response to hydroxyurea during vegetative growth; normal protein ubiquitinylation during cellular response to hydroxyurea; normal protein ubiquitylation during cellular response to hydroxyurea; normal protein/peptide ubiquitination during cellular response to hydroxyurea
Parent terms: is a normal protein ubiquitination during vegetative growth
